Influenza A virus (A/goose/Guangxi/345/2005(H5N1)): curated Gene Ontology annotations
Source: UniProt-GOA
Evidence codes: ISS sequence or structural similarity

host cell cytoplasm (cellular component, GO:0030430)
- PA (Protein PA-X): located in, ISS

host cell nucleus (cellular component, GO:0042025)
- PA: located in, ISS
